# cytochrome-c peroxidase activity

Organism: Pseudomonas aeruginosa PAO1
Source: Gene Ontology annotations
Aspect: molecular function
Evidence codes: IBA biological aspect of ancestor; IDA direct assay; IEA electronic annotation

Catalysis of the reaction: 2 ferrocytochrome c + H2O2 = 2 ferricytochrome c + 2 H2O.

Genes annotated directly (1):
- ccpA: enables, IDA PMID:1657179; IEA; IBA

Genes annotated directly: enables, IBA (6):
PA4371, PA0007, PA2077, PA2078, PA1941, snr1

Identifier: GO:0004130
Parent terms: is a peroxidase activity
